# Nemaline Myopathy, Autosomal Recessive

Organism: Homo sapiens
Source: DisGeNET, all sources
Class: Disease or Syndrome

Score below 0.1, mostly text-mined (7):
- NEB (nebulin)
- TPM1 (tropomyosin 1)
- ACTA1 (actin alpha 1, skeletal muscle)
- ACTB (actin beta)
- TPM3 (tropomyosin 3)
- TTN (titin)
- KLHL40 (kelch like family member 40)

UMLS: C0751657
